microRNA set: oligodendrocyte development (GO:0014003)
Species: Homo sapiens
Database: miEAA, GO Annotations indirect mature

microRNAs (175):
hsa-miR-216a-3p, hsa-miR-378f, hsa-miR-149-3p, hsa-miR-302c-3p, hsa-miR-4469, hsa-miR-20a-5p, hsa-miR-1277-5p, hsa-miR-17-5p, hsa-miR-623, hsa-miR-26b-5p, hsa-miR-520d-3p, hsa-miR-1247-5p, hsa-miR-99b-3p, hsa-miR-520c-3p, hsa-miR-145-5p, hsa-miR-520b-3p, hsa-miR-520e-3p, hsa-miR-520g-3p, hsa-miR-5011-5p, hsa-miR-30b-5p, hsa-miR-197-3p, hsa-miR-378a-5p, hsa-miR-1228-3p, hsa-miR-8080, hsa-miR-4279,
hsa-miR-4480, hsa-miR-302a-3p, hsa-miR-520h, hsa-miR-578, hsa-miR-16-5p, hsa-miR-5589-5p, hsa-miR-4667-3p, hsa-miR-760, hsa-miR-4731-5p, hsa-miR-15b-5p, hsa-miR-330-5p, hsa-miR-6749-3p, hsa-miR-1298-5p, hsa-miR-1976, hsa-miR-642a-5p, hsa-miR-6785-5p, hsa-miR-7112-5p, hsa-miR-378d, hsa-miR-7704, hsa-miR-215-3p, hsa-miR-1245a, hsa-miR-18a-3p, hsa-miR-2467-5p, hsa-miR-378h, hsa-miR-99a-3p,
hsa-miR-4778-5p, hsa-miR-4429, hsa-miR-211-5p, hsa-miR-3606-3p, hsa-miR-378b, hsa-miR-377-3p, hsa-miR-6881-3p, hsa-miR-378i, hsa-miR-493-5p, hsa-miR-5580-3p, hsa-miR-196a-5p, hsa-miR-410-3p, hsa-miR-548c-3p, hsa-miR-6506-5p, hsa-miR-4742-3p, hsa-miR-376b-3p, hsa-miR-320a-3p, hsa-miR-513a-3p, hsa-miR-516b-5p, hsa-miR-7111-3p, hsa-miR-5193, hsa-miR-6832-3p, hsa-let-7b-5p, hsa-miR-6882-3p, hsa-miR-3681-3p,
hsa-miR-150-5p, hsa-miR-519d-3p, hsa-miR-4755-5p, hsa-miR-1913, hsa-miR-3686, hsa-miR-4726-3p, hsa-miR-373-3p, hsa-miR-6821-3p, hsa-miR-4728-5p, hsa-miR-34a-5p, hsa-miR-92b-3p, hsa-miR-520a-3p, hsa-miR-4686, hsa-miR-424-5p, hsa-miR-939-3p, hsa-miR-6773-3p, hsa-miR-526b-3p, hsa-miR-222-3p, hsa-miR-20b-5p, hsa-miR-4635, hsa-miR-6883-5p, hsa-miR-190a-3p, hsa-miR-3184-3p, hsa-miR-155-5p, hsa-miR-4782-5p,
hsa-miR-6515-3p, hsa-miR-422a, hsa-miR-25-3p, hsa-miR-92a-3p, hsa-miR-512-3p, hsa-miR-8079, hsa-miR-6854-5p, hsa-miR-4326, hsa-miR-5089-5p, hsa-miR-615-5p, hsa-miR-6892-3p, hsa-miR-615-3p, hsa-miR-2467-3p, hsa-miR-320c, hsa-miR-4638-3p, hsa-miR-378a-3p, hsa-miR-5706, hsa-miR-526b-5p, hsa-miR-376a-3p, hsa-miR-361-3p, hsa-miR-367-3p, hsa-miR-7-5p, hsa-miR-3120-3p, hsa-miR-186-3p, hsa-miR-6796-3p,
hsa-miR-455-3p, hsa-miR-6790-3p, hsa-miR-4446-5p, hsa-miR-32-5p, hsa-let-7c-5p, hsa-miR-324-3p, hsa-miR-106a-5p, hsa-miR-378c, hsa-miR-1203, hsa-miR-5589-3p, hsa-miR-363-3p, hsa-miR-6852-5p, hsa-miR-378e, hsa-miR-4290, hsa-miR-6781-5p, hsa-miR-106b-5p, hsa-miR-6780a-3p, hsa-miR-3938, hsa-miR-195-5p, hsa-miR-1343-3p, hsa-miR-320b, hsa-miR-128-3p, hsa-miR-5006-3p, hsa-miR-877-3p, hsa-miR-302d-3p,
hsa-miR-497-5p, hsa-miR-204-5p, hsa-miR-17-3p, hsa-miR-2861, hsa-miR-2276-5p, hsa-miR-6742-3p, hsa-miR-6845-3p, hsa-miR-6838-5p, hsa-miR-320d, hsa-miR-93-5p, hsa-miR-619-5p, hsa-miR-372-3p, hsa-miR-218-5p, hsa-miR-6742-5p, hsa-miR-302b-3p, hsa-miR-302e, hsa-miR-30a-5p, hsa-miR-6778-3p, hsa-miR-3186-3p, hsa-miR-15a-5p, hsa-miR-1299, hsa-miR-513c-3p, hsa-miR-6783-3p, hsa-miR-656-3p, hsa-miR-7106-3p
